UCCUGGG
Homo sapiens, miEAA, miRBase Seed family mature

microRNAs (2):
- hsa-miR-1343-3p
- hsa-miR-6783-3p
